Organism: Canis lupus familiaris
Source: Gene Ontology annotations
Aspect: biological process
Evidence codes: IEA electronic annotation

Genes annotated directly (3):
- PRMT6 (protein arginine methyltransferase 6): involved in, IEA
- CEP120 (centrosomal protein 120): involved in, IEA
- NUDT16 (nudix hydrolase 16): involved in, IEA

Further genes annotated to more specific terms (132):
A0A8I3N6F7, ADAMTS1, AIF1, ANAPC11, ANAPC5, ANAPC7, ANKRD17, ATAD5, BIRC5, BTC, BUB1, CCDC15, CCND1, CCND3, CCNE1, CCNE2, CD28, CDC14A, CDC16, CDC20, CDC23, CDC25A, CDC25B, CDC25C, CDC42,
CDC7, CDCA5, CDK1, CENPV, CEP295, CIT, CPSF3, CRNN, CSPP1, CXCR5, DBF4B, DMRT1, DRD2, DRD3, DTL, DYNC1H1, DYRK3, E2F7, E2F8, ECT2, EDN1, EGF, EIF4G1, EPGN, EREG,
EXOC7, EZH2, FBXO5, FEN1, FGF10, GEN1, IGF2, IL1B, INO80, INS, KIF14, KIF20B, KLHL18, KMT2E, LOC100686099, LRP5, LSM10, LSM11, MACROH2A1, MAD1L1, MAD2L1BP, MAP10, MAP3K20, MAPK15, MBLAC1,
MEIOSIN, MTBP, NDC80, NPR2, NSFL1C, NUMA1, NUP62, OOEP, PAF1, PAGR1, PDGFB, PDGFRB, PKP3, PKP4, PLK1, PLSCR1, PPP1R10, PPP1R35, PRKCE, RAB11A, RAB11FIP3, RACGAP1, RAD18, RAD21, RAD51B,
RAD51C, RANBP1, RCC2, RGCC, RHOA, ROCK2, RPTOR, RRM1, RRM2, RRM2B, RXFP3, SACK1D, SASS6, SKA3, SLF1, SLF2, SMC2, SOX15, SPAG5, SPAST, SSTR5, STIL, STRA8, STXBP4, TAS1R2,
TBX2, TGFA, TPR, UBXN2B, WNK1, XRCC3, ZNF467

GO term: positive regulation of cell cycle process
Any process that increases the rate, frequency or extent of a cellular process that is involved in the progression of biochemical and morphological phases and events that occur in a cell during successive cell replication or nuclear replication events.
Identifier: GO:0090068
Parent terms: is a regulation of cell cycle process; is a positive regulation of cell cycle
Regulates: positively regulates cell cycle process
Child terms with annotated genes: positive regulation of nuclear cell cycle DNA replication (4); positive regulation of centrosome duplication (2); positive regulation of cytokinesis (25); positive regulation of DNA endoreduplication (2); positive regulation of meiotic nuclear division (6); positive regulation of mitotic nuclear division (24); positive regulation of sister chromatid cohesion (6); positive regulation of centriole replication (7); positive regulation of mitotic centrosome separation (3); positive regulation of chromosome segregation (7); positive regulation of G0 to G1 transition (3); positive regulation of mitotic cell cycle spindle assembly checkpoint (5); positive regulation of cell cycle phase transition (57); positive regulation of mitotic DNA damage checkpoint (1); positive regulation of mitotic nuclear envelope disassembly (1); positive regulation of chromosome separation (13); positive regulation of spindle assembly (4)
